# vacuolar proton-transporting V-type ATPase complex (GO:0016471)

Organism: Caenorhabditis elegans
Source: WormEnrichr library Coexpression Predicted GO Cellular Component 2018
Set type: genes predicted for the term from their co-expression with genes already linked to it

Genes (143):
acl-7, acox-1.4, act-5, adk-1, alh-8, alp-1, amt-4, anmt-2, asb-2, asg-2, asp-3, atn-1, bam-2, bar-1, bcat-1, bcf-1, bckd-1B, best-14, bgal-2, C04E12.4, C18B2.5, C26B9.5, C29F3.7, cal-5, ceh-18,
clh-1, cpr-5, cpz-2, csq-1, ctsa-2, ctsa-3.1, cyc-1, D2092.4, deb-1, dhp-1, dhs-28, dhs-3, dyc-1, ech-5, eff-1, egl-15, elo-2, eppl-1, etfa-1, exc-15, F35H10.10, F56F10.1, fard-1, fkh-9, fshr-1,
fut-1, gas-1, gcst-1, gldc-1, glna-2, got-1.2, gpa-12, gpd-2, gta-1, haf-4, haf-9, hif-1, hlh-11, hmit-1.3, hpd-1, hphd-1, ifa-1, ifa-4, ifb-2, irg-8, kgb-1, kin-2, kin-29, lec-5, lev-11,
lim-9, lin-18, mans-2, mca-2, mdh-2, mrp-1, mup-4, mxl-3, nep-17, nep-22, nlt-1, pcp-2, pcp-3, pcp-4, pgm-2, pho-1, pkc-2, pmt-1, prdh-1, ptc-3, R07E3.1, R102.4, rfip-1, rhr-1, rig-6,
rpl-11.2, rpl-6, saeg-1, sams-1, sdha-1, sem-4, sma-5, smp-2, sqst-2, sulp-7, svh-2, T03G6.3, T10H10.2, tax-6, tba-4, tmem-135, tpi-1, trak-1, tsp-10, twk-18, twk-8, unc-1, unc-15, unc-82, unc-87,
unc-96, vha-1, vha-10, vha-11, vha-12, vha-14, vha-16, vha-17, vha-19, vha-4, vha-5, vha-6, wah-1, Y16B4A.2, Y32F6B.1, Y43E12A.2, ZC190.4, zyx-1
